Interferon-alpha 5 (IFNA5)
Therapeutic Target Database, clinical trial target

Gene: IFNA5
Synonyms: LeIF G; Interferon alphaG; Interferon alpha61; Interferon alpha5; Interferon alpha-G; Interferon alpha-61; Interferon alpha-5; IFNalpha5; IFN-alpha-5
Class: Cytokine: interferon
Function: Interferon stimulates the production of two enzymes: a protein kinase and an oligoadenylate synthetase. Produced by macrophages, IFN-alpha have antiviral activities.

Drugs by highest clinical status
Phase 1/2: Interferon alpha 5 (modulator); NAHE-001 (modulator)
